Organism: Homo sapiens
Source: Harmonizome dataset Pathway Commons Protein-Protein Interactions
Set type: interacting protein
Association: protein-protein associations from low-throughput or high-throughput protein-protein interaction data
Measurement: association by data aggregation

Genes (986):
AARS1, ABAT, ABCF1, ABT1, ACAA1, ACAD9, ACADM, ACLY, ACO2, ACOT9, ACOX1, ACTA2, ACTB, ACTBL2, ACTC1, ACTN1, ACTN4, AGL, AGO1, AGO2, AGO3, AHCY, AHNAK, AIFM1, AIMP1,
AIMP2, AKAP8, ALB, ALDH1B1, ALDH2, ALDH3A2, ALDH9A1, ALDOA, ALDOC, ALYREF, AMPD1, ANK2, ANP32A, ANP32B, ANXA1, ANXA2, ANXA4, ANXA5, ANXA7, AP2A1, AP2M1, AP3D1, APEX1, API5, APOBEC3B,
ARF1, ARF3, ARF6, ARHGAP1, ARL2, ARPC4, ARRB1, ASB18, ASF1A, ASNS, ASPH, ASS1, ATG3, ATG4A, ATG4B, ATG7, ATIC, ATP1A1, ATP2A2, ATP5F1A, ATP5F1B, ATP5F1C, ATP5MG, ATP5PO, AURKA,
BAG4, BCKDHA, BEND5, BMI1, BRIX1, BUB3, BYSL, BZW1, C11orf68, C18orf32, C1QBP, CAD, CALML5, CALR, CAND1, CANX, CAPRIN1, CAPZB, CARM1, CAT, CBR3, CCAR1, CCDC124, CCND3, CCT2,
CCT3, CCT4, CCT5, CCT6A, CCT7, CCT8, CDC42, CDC5L, CDC73, CDK1, CDK2, CDK4, CDK5, CDKN2A, CFL1, CHCHD1, CHRAC1, CHTOP, CIRBP, CIZ1, CKAP5, CKB, CLIC1, CLINT1, CLPB,
CLTC, CLTCL1, CNDP2, CNP, COPA, COPB1, COPG1, COXFA4, CPS1, CPSF1, CPSF2, CPSF6, CPSF7, CRKL, CRY1, CRY2, CS, CSDE1, CSE1L, CSNK2A1, CSNK2A2, CSNK2B, CSTB, CTPS1, CTSA,
CTSD, CTTN, CUL3, CWF19L1, CYP2C8, CYP4Z2P, DAGLB, DAP3, DARS1, DAZAP1, DBR1, DCD, DCPH1, DDB1, DDOST, DDX1, DDX17, DDX18, DDX20, DDX21, DDX39A, DDX39B, DDX3X, DDX46, DDX47,
DDX5, DDX54, DDX55, DDX6, DENND3, DGAT2L7P, DHRS2, DHX15, DHX16, DHX29, DHX30, DHX38, DHX8, DHX9, DKC1, DLAT, DLD, DNAJA1, DNAJA2, DNAJA4, DNAJB1, DNAJC10, DNAJC7, DNAJC9, DNM1,
DNM1L, DNM2, DOCK7, DOK1, DPY30, DRG1, DSC2, DSG1, DSP, DTD1, DUS3L, DUT, DYNC1H1, ECH1, ECPAS, EEF1A1, EEF1A2, EEF1B2, EEF1G, EEF2, EFTUD2, EHHADH, EIF2S1, EIF2S2, EIF2S3,
EIF3A, EIF3C, EIF3D, EIF3F, EIF3L, EIF4A1, EIF4A3, EIF4B, EIF4E, EIF4G1, EIF4G3, EIF4H, EIF5A, EIF5A2, EIF5B, ELAVL1, EMG1, EML4, ENO1, ENO2, EPDR1, EPPK1, EPRS1, ERG, ERH,
ESF1, ESYT1, ETFA, EWSR1, EXOSC2, EXOSC4, EXOSC9, EZR, F7, F8, FAM110A, FAM110B, FAM91A1, FARP1, FASN, FASTKD2, FBL, FBXO6, FDPS, FEN1, FERMT2, FIS1, FKBP1A, FLCN, FLG2,
FLNA, FLNB, FLNC, FN1, FNIP1, FOXK1, FOXK2, FTSJ3, FUBP1, FUS, FXR1, FXR2, FYCO1, G3BP1, G3BP2, G6PD, GABARAP, GABARAPL1, GABARAPL2, GANAB, GAPDH, GAPVD1, GARS1, GART, GATA1,
GEMIN5, GFAP, GMDS, GMPS, GORASP2, GOT1, GOT2, GPC6, GPI, GPKOW, GRB2, GRWD1, GSN, GSTP1, GTF2I, GTF3C4, GTPBP1, GTPBP10, GUF1, GYG1, GYS1, H1-10, H1-2, H2AC4, H2BC13,
H2BC21, H3-3A, H4C6, HACD3, HADHA, HADHB, HDAC5, HDHD5, HDLBP, HEBP2, HEXIM1, HEXIM2, HKDC1, HMGB1, HMGB2, HMGB3, HNF4A, HNRNPA0, HNRNPA1, HNRNPA2B1, HNRNPA3, HNRNPAB, HNRNPC, HNRNPCL1, HNRNPD,
HNRNPDL, HNRNPF, HNRNPH1, HNRNPH2, HNRNPH3, HNRNPK, HNRNPL, HNRNPLL, HNRNPM, HNRNPR, HNRNPU, HNRNPUL1, HNRNPUL2, HPRT1, HS2ST1, HSD17B10, HSD17B4, HSDL2, HSP90AA1, HSP90AA2P, HSP90AB1, HSP90AB2P, HSP90B1, HSPA1B, HSPA1L,
HSPA4, HSPA4L, HSPA5, HSPA6, HSPA7, HSPA8, HSPA9, HSPB1, HSPD1, HSPE1, HSPH1, HUWE1, HYOU1, IARS1, IDH1, IDH2, IGF2BP1, IGF2BP2, IGF2BP3, IGHG2, IGHM, IGKV1-5, IK, ILF2, ILF3,
IMP3, IMPDH2, INPP4B, IPO5, IPO7, IQCB1, IQGAP1, IQGAP2, IQSEC1, IRS4, ITGB1, JUP, KARS1, KBTBD6, KDM3B, KEAP1, KHDRBS1, KHSRP, KLHL12, KPNA2, KPNB1, KRT1, KRT10, KRT13, KRT14,
KRT16, KRT17, KRT18, KRT19, KRT2, KRT24, KRT27, KRT3, KRT4, KRT5, KRT6A, KRT6B, KRT6C, KRT71, KRT75, KRT76, KRT77, KRT8, KRT82, KRT9, KSR1, KYAT3, KYNU, LARP1, LDHA,
LETM2, LGALS3BP, LGALS7B, LGMN, LMNA, LRPPRC, LRRC47, LRRC59, LSM14A, LSM2, LTV1, LUC7L, LUC7L2, LUC7L3, LYAR, MAP1A, MAP1B, MAP1LC3A, MAP1S, MAP4, MAP7D1, MAPK14, MARCKS, MARK2, MARS1,
MAT2A, MATR3, MAX, MCC, MCCC2, MCF2, MCM3, MCM5, MDH2, MDM2, ME2, MED14, MICU1, MIF, MOGS, MOV10, MPHOSPH10, MRPS11, MRPS12, MRPS14, MRPS22, MSH6, MTAP, MTHFD1, MTHFD1L,
MTREX, MYBBP1A, MYC, MYCBP2, MYH10, MYH9, MYL6, MYO1B, NACA, NACA4P, NAP1L1, NARS1, NBR1, NCOA5, NCOA7, NEDD4, NEK1, NEK9, NELFA, NELFB, NELFCD, NFKB1, NHERF1, NIF3L1, NIPSNAP1,
NIPSNAP2, NME2, NME2P1, NME3, NME4, NMT1, NOC4L, NOLC1, NONO, NOP9, NPEPPS, NPM1, NSDHL, NSMAF, NSUN2, NTAQ1, NUCLEOLIN, NUDT1, NUDT21, NUMA1, NUP210, NUP214, NUP88, NXF1, OAT,
OPA1, OTUB1, OXCT1, OXSR1, P4HB, PA2G4, PABPC1, PABPC4, PABPN1, PAICS, PCBD1, PCBP1, PCBP2, PCK2, PCMT1, PCNA, PDCD6, PDCD6IP, PDIA3, PDIA4, PDIA6, PDXK, PECR, PEF1, PEG10,
PEG3, PER1, PER2, PFKL, PFKP, PFN1, PFN2, PGAM2, PGD, PGK1, PGM2, PHB1, PHGDH, PIP, PIP4K2A, PKLR, PKM, PKP1, PLCB3, PLEC, PLK1, PLOD1, PLOD3, PLS3, POF1B,
POFUT2, POLR1C, POLR2A, POLR2B, POLR2C, POLR2E, POLR3A, POLR3C, POLR3D, POLRMT, POP1, POP5, PPA1, PPIA, PPIB, PPP1CA, PPP1CC, PPP1R10, PPP2CA, PPP2R1A, PPP2R2B, PPP2R2D, PRDX1, PRDX2, PRDX3,
PRDX4, PRDX6, PRKAR2A, PRKCI, PRKDC, PRMT1, PRMT5, PRP4K, PRPF19, PRPF38B, PRPF39, PRPF6, PRPF8, PRPH, PRRC2C, PRUNE1, PRXL2A, PSMA5, PSMA6, PSMA7, PSMB1, PSMB2, PSMB5, PSMC1, PSMC3,
PSMC6, PSMD2, PSMD6, PSPC1, PTBP1, PURA, PUS1, PUS7, PWP1, PYGB, QARS, QPCT, RAB10, RAB15, RAB1A, RAB33B, RAB39A, RAB7A, RAC1, RACK1, RAN, RANBP6, RAP2C, RARS1, RASSF1,
RASSF5, RBBP4, RBBP6, RBBP7, RBM10, RBM12B, RBM14, RBM15, RBM15B, RBM22, RBM3, RBM34, RBM39, RBM42, RBMX, RBMXL2, RCBTB1, RCC1, RCC2, RCN1, RCN2, RDX, RNMT, RNPS1, RO60,
RORA, RORB, RPL10A, RPL10L, RPL11, RPL12, RPL13, RPL13A, RPL14, RPL15, RPL17, RPL18, RPL18A, RPL19, RPL21, RPL22, RPL23, RPL23A, RPL24, RPL26, RPL27, RPL27A, RPL3, RPL30, RPL31,
RPL35, RPL36, RPL38, RPL4, RPL5, RPL6, RPL7A, RPL8, RPLP0, RPLP1, RPLP2, RPN1, RPP30, RPS10, RPS11, RPS12, RPS13, RPS14, RPS15A, RPS16, RPS17, RPS18, RPS19, RPS2, RPS20,
RPS23, RPS24, RPS25, RPS26, RPS28, RPS29, RPS3, RPS3A, RPS4X, RPS4Y1, RPS5, RPS6, RPS7, RPS8, RPS9, RPTN, RRAD, RRP1, RRP12, RSL1D1, RTCB, RTRAF, RUVBL1, RUVBL2, S100A11,
S100A16, S100A8, S100A9, SACK1H, SAFB, SAFB2, SAMHD1, SARS1, SART1, SCAF4, SDHA, SDHB, SEC22B, SEC23A, SEC24A, SEC24B, SEC24C, SEC61A1, SERBP1, SERPINB13, SERPINB2, SERPINB3, SERPINB4, SET, SF3A1,
SF3A3, SF3B1, SF3B2, SF3B3, SF3B5, SFN, SFPQ, SGPL1, SHMT2, SIN3A, SLC25A13, SLC25A3, SLC25A5, SLC25A6, SLC3A2, SLIRP, SMARCC1, SMARCC2, SMARCD1, SMU1, SND1, SNRNP200, SNRNP70, SNRPA, SNRPB,
SNRPB2, SNRPC, SNRPD1, SNRPD2, SNRPD3, SNRPE, SNRPG, SNX24, SOD1, SORD, SOX30, SPATS2L, SPTAN1, SPTBN1, SQSTM1, SRP14, SRP9, SRPRA, SRPX, SRRM2, SRRT, SRSF1, SRSF10, SRSF2, SRSF3,
SRSF4, SRSF5, SRSF6, SRSF7, SRSF9, SSB, SSBP1, SSR4, STBD1, STK3, STK4, STOX2, STRAP, STRBP, SUB1, SUPT16H, SUPV3L1, SYNCRIP, SYNE1, TAF1, TAF15, TAGLN2, TARDBP, TBC1D2B, TBCD,
TCP1, TCP11L1, TECR, TENM3, TERF1, TEX10, TF, TFAM, TFB2M, TFG, TFPI, TFRC, TGM1, TGM2, THBS1, THOC6, THOP1, TIA1, TIAL1, TIAM1, TIMM44, TIMM50, TJP1, TJP2, TKT,
TMED10, TMEM160, TMEM214, TMX1, TNPO2, TNRC6B, TOP1, TOX4, TPI1, TPM1, TPR, TRA2A, TRAP1, TRIM21, TRIM25, TRIM28, TRIM41, TRMT112, TRMT2A, TRMT6, TRMT61A, TSLIG3A, TSLIG3B, TSN, TSR1,
TUBA1A, TUBA1B, TUBA1C, TUBA3C, TUBA4A, TUBB, TUBB1, TUBB2A, TUBB3, TUBB4B, TUBG1, TUFM, TXN, U2AF1, U2AF2, U2SURP, UBA1, UBA52, UBAP2L, UBC, UBE2L3, UGDH, UROD, USP10, USP18,
USP39, USP41P, USP7, VARS2, VCL, VCP, VDAC2, VIM, VPS13B, VPS45, VTN, WBP2, WDR1, WDR11, WDR45B, WDR77, XPO5, XRCC5, XRCC6, XRN2, YAE1, YBX1, YBX3, YLPM1, YTHDC2,
YWHAB, YWHAE, YWHAZ, ZC3H15, ZC3H4, ZC3HAV1, ZCCHC8, ZNF326, ZNF638, ZNF787, ZNFX1

Set: NME1
NME/NM23 nucleoside diphosphate kinase 1. This gene (NME1) was identified because of its reduced mRNA transcript levels in highly metastatic cells. Nucleoside diphosphate kinase (NDK) exists as a hexamer composed of 'A' (encoded by this gene) and 'B' (encoded by NME2) isoforms. Mutations in this gene have been identified in aggressive neuroblastomas. Two transcript variants encoding different isoforms have been found for this gene. Co-transcription of this gene and the neighboring downstream gene (NME2) generates naturally-occurring transcripts (NME1-NME2), which encodes a fusion protein comprised of sequence sharing identity with each individual gene product. [provided by RefSeq, Jul 2008] (NCBI Entrez Gene Database, 4830)
Link: http://www.ncbi.nlm.nih.gov/gene/4830
